GO term: negative regulation of endothelial cell apoptotic process
Species: Canis lupus familiaris
Database: Gene Ontology annotations
Description: Any process that stops, prevents or reduces the frequency, rate or extent of endothelial cell apoptotic process.
Identifier: GO:2000352
Synonyms: negative regulation of apoptosis of endothelial cells; negative regulation of endothelial cell programmed cell death by apoptosis; negative regulation of killing of endothelial cells; negative regulation of programmed cell death of endothelial cells by apoptosis; negative regulation of programmed cell death, endothelial cells
Parent terms: is a negative regulation of apoptotic process; is a regulation of endothelial cell apoptotic process
Regulates: negatively regulates endothelial cell apoptotic process
Aspect: biological process
Evidence codes: IEA electronic annotation

Genes annotated directly: involved in, IEA (14):
- ANGPT1 (angiopoietin 1)
- FGB (fibrinogen beta chain)
- FGG (fibrinogen gamma chain)
- GAS6 (growth arrest specific 6)
- GATA2 (GATA binding protein 2)
- GATA3 (GATA binding protein 3)
- IL13 (interleukin 13)
- KRIT1 (KRIT1 ankyrin repeat containing)
- MAPK7 (mitogen-activated protein kinase 7)
- NFE2L2 (NFE2 like bZIP transcription factor 2)
- PDPK1 (3-phosphoinositide dependent protein kinase 1)
- SCG2 (secretogranin II)
- SERPINE1 (serpin family E member 1)
- TNIP2 (TNFAIP3 interacting protein 2)
